Organism: Mus musculus
Source: miEAA, miRTarBase mature

microRNAs (1):
- mmu-miR-17-5p

microRNA set: 2810055G20Rik
